Organism: Homo sapiens
Source: DSigDB
Evidence: PubChem bioassay activity

Targets (23):
- SENP6 (SUMO specific peptidase 6)
- STAT1 (signal transducer and activator of transcription 1)
- VDR (vitamin D receptor): Potency 79.4328 uM
- SENP7 (SUMO specific peptidase 7)
- PKM (pyruvate kinase M1/2): Potency 15.8489 uM
- STAT3 (signal transducer and activator of transcription 3)
- SENP8 (SUMO peptidase family member, NEDD8 specific)
- OPRM1 (opioid receptor mu 1)
- SMN2 (survival of motor neuron 2, centromeric): Potency 1.122 uM
- NR0B1 (nuclear receptor subfamily 0 group B member 1)
- OPRD1 (opioid receptor delta 1)
- APLNR (apelin receptor): IC50_Mean 3.13 uM
- GPR183 (G protein-coupled receptor 183)
- TNFSF10 (TNF superfamily member 10)
- FGF22 (fibroblast growth factor 22)
- TNFRSF10B (TNF receptor superfamily member 10b)
- TDP1 (tyrosyl-DNA phosphodiesterase 1): Potency 16.3601 uM; Potency 25.929 uM
- RAB9A (RAB9A, member RAS oncogene family): Potency 0.1 uM
- AGTR1 (angiotensin II receptor type 1): IC50 6.975 uM
- MITF (melanocyte inducing transcription factor): AC50_uM 4.216 uM; AC50_uM 14.486 uM; AC50_uM 14.973 uM; AC50_uM 20.25 uM
- PLK1 (polo like kinase 1): Potency 23.7781 uM
- APAF1 (apoptotic peptidase activating factor 1)
- SMARCA2 (SWI/SNF related BAF chromatin remodeling complex subunit ATPase 2)

Compound: GNF-PF-2812
